Organism: Homo sapiens
Source: Enrichr library ARCHS4 TFs Coexp
Set type: genes whose expression correlates most with the named gene across public RNA-seq samples
Resource: http://amp.pharm.mssm.edu/archs4

Genes (299):
AASS, ABCB1, ABRAXAS1, AC004381.8, AC005779.2, AC007875.2, AC009120.3, AC010547.9, AC023908.1, AC025263.3, AC027682.1, AC068279.3, AC069213.4, AC090958.5, AC092835.2, AC093724.2, AC098826.5, AC108938.5, AC131097.4, AF011889.5, AGAP5, AL365273.1, ALX3, ANKRD62P1, ANTXRLP1,
ARFGEF1, ARHGAP42, ARHGAP5, ATE1OSP, BACH1, BAZ2B, BIRC6, BLTP1, BMS1P1, BMS1P2, BMS1P3, BMS1P4, BMS1P7, BP-2171C21.2, BP-2189O9.2, BRI3BP, BRWD1, C3orf85, C5orf67, CASP8AP2, CBR4, CCDC150P1, CCDC180, CCPG1, CD99P1,
CDK3, CDRT15, CDX1, CEACAM20, CERS6, CHST4, CLSTN2, CR848007.2, CREB1, CSNK1A1, CSNK1G1, CSPG4P10, CSPG4P11, CSPG4P13, CSPG4P5, CTD-2104P17.1, CTD-2285G11.1, CTD-2547E10.6, CXADR, DAZL, DCP2, DEFB109A, DEFB109D, DICER1, DMRT1,
DNM1P51, ENPP7P1, ENPP7P2, ENPP7P4, EPB41L5, EPHA4, ETNK1, FAM91A1, FAM91A3P, G2E3, GAN, GLUD1P2, GLUD1P6, GNAI1, GOLGA8M, GPAA1P1, GPBP1, GS1-259H13.13, GS1-600G8.4, HAPSTR1, HCG27, HCG9P5, HORMAD1, ICE2, IFITM4P,
IMPA1P1, INO80D, KCNT2, KIZ, KLRA1P, KNTC1, LATS1, LCORL, LDAH, LINC00674, LMAN1L, LMOD1, LRP6, LRRC37A15P, LRRC40, LRRC8C, LUZP4, MALL, MALRD1, MATR3, MDFIC, MGAM2, MORF4L1, MRPL35P3, N4BP2,
N4BP2L2, NBPF1, NBPF5P, NFATC3, NFXL1, NUP210P3, OR2A1, OR2A20P, OR2A42, OR2A9P, OR2C3, PARGP1, PCBP2, PCM1, PCMTD1, PDPK2P, PDPR, PDXDC1, PDXDC2P, PDZK1, PDZK1P1, PFN1P3, PFN1P6, PGBD4P3, PHF3,
PHIP, PIAS1, PIWIL2, PKD1L3, POU5F2, PPP1R2, PPP1R2P1, PPP2R2D, PRIM2, PRSS51, PTBP2, PTCHD3P1, PTPRG, QSER1, RAD50, RALGAPA1, RANBP17, RBBP4P2, RBM12B, RBM46, REP15, RIF1, RNASE4, RNF17, RNF186,
ROCK1, RP11-1023L17.1, RP11-106M3.2, RP11-111F5.5, RP11-119F19.4, RP11-119J18.1, RP11-1221G12.2, RP11-1223D19.1, RP11-1223D19.2, RP11-123K3.4, RP11-141C7.2, RP11-141C7.5, RP11-146B14.1, RP11-23J9.6, RP11-23J9.7, RP11-248C1.3, RP11-262H14.11, RP11-266K4.1, RP11-274B21.13, RP11-295P9.13, RP11-303G3.6, RP11-343C2.7, RP11-343C2.9, RP11-369J21.13, RP11-381O7.3,
RP11-382B18.5, RP11-392E22.5, RP11-403I13.4, RP11-403I13.9, RP11-403P17.5, RP11-407P15.1, RP11-43F13.1, RP11-453E17.3, RP11-456N14.6, RP11-458D21.5, RP11-495P10.10, RP11-496H1.1, RP11-505K9.4, RP11-508N22.9, RP11-50E11.2, RP11-551L14.8, RP11-574E24.3, RP11-64D22.5, RP11-77K12.5, RP11-815J4.6, RP11-848G14.2, RP11-885B4.2, RP11-903H12.5, RP11-96C23.11, RP13-33H18.1,
RP4-614O4.11, RP5-1173I20.1, RP5-937E21.8, RSU1P3, SBNO1, SCAMP1, SDHAP1, SEC16B, SETMAR, SLC30A5, SLC30A9, SLC35A5, SLC37A4, SMC3, SMIM2, SMIM31, SMURF2P1, SNX18P2, SNX18P26, SPAST, SPOPL, SPTLC1P1, STIL, STOX1, STRIP1,
SULT1A3, SULT1A4, SVIL2P, SYNE2, SYNJ2BP-COX16, TAOK1, TASOR, TBL1XR1, TET1, TIA1, TMEM139, TMEM238L, TMEM256P2, TMEM260, TPT1P10, TRIM13, TRIM24, TUBA3D, UBE2Q2P6, UBLCP1, UBXN8, UGT2A3, UGT2B7, ULK4P2, USP34,
VN1R87P, VPS11, VPS13A, VPS13C, WFIKKN2, XPO1, XX-FW81066F1.2, YTHDF3, ZBTB35, ZBTB37, ZBTB44, ZBTB45P1, ZBTB45P2, ZFP92, ZNF140, ZNF254, ZNF292, ZNF322, ZNF451, ZNF501, ZNF512, ZNF705A, ZNF839, ZNRF2P2

Gene list: ZNF518A human tf ARCHS4 coexpression
